microRNA set: aortic valve formation (GO:0003189)
Species: Rattus norvegicus
Database: miEAA, GO Annotations indirect mature

microRNAs (2):
rno-miR-133a-5p rno-miR-141-3p
